# developmental and epileptic encephalopathy

Organism: Homo sapiens
Source: Alliance of Genome Resources disease annotations
Evidence codes: IEA electronic annotation

An electroclinical syndrome characterized by epileptiform activity and at least one other pathology that together contribute to cognitive and behavioral impairments including developmental delay or regression with onset anywhere from birth to adulthood.

Associated genes (23):
- CDKL5 (cyclin dependent kinase like 5): implicated via orthology, IEA based on cdkl5 (Dre)
- FARS2 (phenylalanyl-tRNA synthetase 2, mitochondrial): implicated via orthology, IEA based on PheRS-m (Dme)
- GNAO1 (G protein subunit alpha o1): implicated via orthology, IEA based on goa-1 (Cel)
- KCNB1 (potassium voltage-gated channel subfamily B member 1): implicated via orthology, IEA based on kcnb1 (Dre)
- KCNC1 (potassium voltage-gated channel subfamily C member 1): implicated via orthology, IEA based on Kcnc1 (Mmu)
- KCNQ2 (potassium voltage-gated channel subfamily Q member 2): implicated via orthology, IEA based on kqt-1 (Cel)
- KCNQ3 (potassium voltage-gated channel subfamily Q member 3): implicated via orthology, IEA based on kqt-1 (Cel)
- KCNQ4 (potassium voltage-gated channel subfamily Q member 4): implicated via orthology, IEA based on kqt-1 (Cel)
- KCNQ5 (potassium voltage-gated channel subfamily Q member 5): implicated via orthology, IEA based on kqt-1 (Cel)
- MX1 (MX dynamin like GTPase 1): implicated via orthology, IEA based on VPS1 (Sce)
- MX2 (MX dynamin like GTPase 2): implicated via orthology, IEA based on VPS1 (Sce)
- NEUROD1 (neuronal differentiation 1): implicated via orthology, IEA based on cnd-1 (Cel)
- NEUROD2 (neuronal differentiation 2): implicated via orthology, IEA based on cnd-1 (Cel)
- NEUROD4 (neuronal differentiation 4): implicated via orthology, IEA based on cnd-1 (Cel)
- NEUROD6 (neuronal differentiation 6): implicated via orthology, IEA based on cnd-1 (Cel)
- PIGK (phosphatidylinositol glycan anchor biosynthesis class K): implicated via orthology, IEA based on Pigk (Mmu)
- PNPO (pyridoxamine 5'-phosphate oxidase): implicated via orthology, IEA based on pnpo (Dre)
- SCN1A (sodium voltage-gated channel alpha subunit 1): implicated via orthology, IEA based on scn1lab (Dre)
- SCN2A (sodium voltage-gated channel alpha subunit 2): implicated via orthology, IEA based on scn1lab (Dre)
- SCN3A (sodium voltage-gated channel alpha subunit 3): implicated via orthology, IEA based on scn1lab (Dre)
- STRADA (STE20 related adaptor alpha): implicated via orthology, IEA based on strada (Dre)
- STXBP1 (syntaxin binding protein 1): implicated via orthology, IEA based on unc-18 (Cel)
- STXBP2 (syntaxin binding protein 2): implicated via orthology, IEA based on unc-18 (Cel)

Further genes annotated to more specific terms (137):
SCN1B SLC13A5 RNF13 ATP6V1A KCNT1 EEF1A1P5 MAST3 ATP1A2 SCN9A GABRA1 GUF1 SYNJ1 CDK8 SNAP25 BAIAP2 RNU2-2 SCN8A ARV1 GABRG2 PCDH19 SZT2 HCN1 GABRB3 ALG13 CPLX1
DNM1 DOCK7 KCNC2 ATP1A3 CNPY3 EEF1A2 GRIN2B CACNA1E SLC25A22 FGF22 DALRD3 FGF3 GRIN2D RHOBTB2 FGF12 CAD HNRNPU PIGA GABRB1 GOT2 CHD2 CELF2 SCN11A PIGB ATP6V0A1
SIK1 HAP1 PACS2 SMC1A TRAK1 PIGP GLS2 PARS2 SNF8 FGF10 CYFIP2 CDK19 NAPB GLUL PHACTR1 GABBR2 GRIN1 DENND5A SV2A SPTAN1 SLC32A1 KCNA2 ITPA SCN4A YWHAG
SCN5A FGF16 WWOX PIGS UGP2 FGF19 RHOBTB1 FGF5 SCN7A MDH2 ARHGEF9 NTRK2 FBXO28 ARX FGF6 TMEM63B FZR1 EEF1A1 ADAM22 FGF11 FGF7 LGI1 UGDH NSF AARS1
UFSP2 CACNA1A MDGA2 GAD1 SLC38A3 PLCB1 TRAK2 SLC35A2 DMXL2 ST3GAL3 TBC1D24 ACTL6B NECAP1 FGF4 PNKP KCNH5 GABRB2 HID1 SLC1A2 PIGQ SCN10A GABRA5 SLC25A12 AP3B2 GABRA2
FGF13 FRRS1L DEPDC5 CACNA2D1 SLC12A5 UBA5 GLS KCNT2 CUX2 MDH1 PPP3CA FGF21

Identifier: DOID:0112202
Parent terms: is a electroclinical syndrome
Child terms with annotated genes: developmental and epileptic encephalopathy 111 (1); developmental and epileptic encephalopathy 112 (1); developmental and epileptic encephalopathy 113 (1); developmental and epileptic encephalopathy 114 (1); developmental and epileptic encephalopathy 115 (1); developmental and epileptic encephalopathy 119 (1); developmental and epileptic encephalopathy 120 (1); developmental and epileptic encephalopathy 121 (1); developmental and epileptic encephalopathy 122 (1); developmental and epileptic encephalopathy 9 (1); developmental and epileptic encephalopathy 118 (1); congenital disorder of glycosylation type IIm (1); developmental and epileptic encephalopathy 64 (2); developmental and epileptic encephalopathy 31B (1); developmental and epileptic encephalopathy 96 (1); developmental and epileptic encephalopathy 109 (1); developmental and epileptic encephalopathy 6B (1); developmental and epileptic encephalopathy 85 (1); developmental and epileptic encephalopathy 90 (1); developmental and epileptic encephalopathy 95 (1); developmental and epileptic encephalopathy 97 (1); developmental and epileptic encephalopathy 98 (1); developmental and epileptic encephalopathy 99 (1); developmental and epileptic encephalopathy 100 (1); developmental and epileptic encephalopathy 101 (1); developmental and epileptic encephalopathy 102 (1); developmental and epileptic encephalopathy 103 (1); developmental and epileptic encephalopathy 104 (1); developmental and epileptic encephalopathy 105 (1); developmental and epileptic encephalopathy 106 (1); developmental and epileptic encephalopathy 107 (1); developmental and epileptic encephalopathy 108 (1); developmental and epileptic encephalopathy 110 (1); developmental and epileptic encephalopathy 116 (1); multiple congenital anomalies-hypotonia-seizures syndrome 2 (1); developmental and epileptic encephalopathy 8 (1); developmental and epileptic encephalopathy 56 (1); developmental and epileptic encephalopathy 55 (1); developmental and epileptic encephalopathy 57 (1); developmental and epileptic encephalopathy 58 (1); developmental and epileptic encephalopathy 59 (1); developmental and epileptic encephalopathy 39 (1); developmental and epileptic encephalopathy 18 (1); developmental and epileptic encephalopathy 15 (1); developmental and epileptic encephalopathy 23 (1); developmental and epileptic encephalopathy 32 (1); developmental and epileptic encephalopathy 38 (1); developmental and epileptic encephalopathy 54 (1); developmental and epileptic encephalopathy 50 (1); developmental and epileptic encephalopathy 62 (1); developmental and epileptic encephalopathy 11 (1); Dravet syndrome (11); developmental and epileptic encephalopathy 44 (1); developmental and epileptic encephalopathy 47 (13); developmental and epileptic encephalopathy 63 (1); developmental and epileptic encephalopathy 40 (1); developmental and epileptic encephalopathy 45 (1); developmental and epileptic encephalopathy 24 (1); developmental and epileptic encephalopathy 65 (1); developmental and epileptic encephalopathy 19 (1)
